Abnormality of the palpebral fissures
Homo sapiens, Human Phenotype Ontology gene annotations

An anomaly of the space between the medial and lateral canthi of the two open eyelids.

Identifier: HP:0008050
Synonyms: Abnormality of the opening between the eyelids
Parent terms: is a Abnormal eyelid morphology
Child terms with annotated genes: Abnormal shape of the palpebral fissure (72); Slanting of the palpebral fissure (799); Abnormal size of the palpebral fissures (328)
Further genes annotated only to more specific terms: 941

Genes with this phenotype in their diseases (3):
- CHRNA7 (cholinergic receptor nicotinic alpha 7 subunit): chromosome 15q13.3 microdeletion syndrome (OMIM:612001, 7/19)
- KLF13 (KLF transcription factor 13): chromosome 15q13.3 microdeletion syndrome (OMIM:612001, 7/19)
- STAG2 (STAG2 cohesin complex component): Xq25 microduplication syndrome (ORPHA:521258, frequent)
